ZNF280C (zinc finger protein 280C)
Homo sapiens, ChEA3 tissue library, lung

Content: genes co-expressed with the factor in samples of this tissue

Co-expressed genes (300):
PUS7, PPAT, HELLS, CDCA2, LRPPRC, PTCD3, MSH6, DDX31, POLR1B, TRIM37, ERCC6L, BUB1, ANAPC1, CIP2A, UTP14A, SRPK1, NOP2, RRM2, RP11-22B23.1, SACK1D, NUP43, GCFC2, POLR3B, RFC5, NUP88,
ATR, MSH2, WDHD1, FANCA, TAF2, PMS2, AURKB, NOL10, CTPS1, POLQ, WDR3, PDSS1, NOL11, NUP155, GBX2, SUV39H2, PDCD11, EZH2, DDX46, TICRR, CDCA3, EXOSC3, SLC4A7, VAX2, NAA25,
TROAP, UTP15, HEATR1, MELK, FANCB, MRPS30, WDR4, EDRF1, POLR1A, DAP3, DHX37, TEX10, RAD54B, NUP98, KHDC4, RAD51AP1, WRN, DBF4, WDR43, SOCS4, GPHN, CSTF3, SMG5, CEP85, EXO1,
WDR70, MCM10, CLNS1A, ELAC2, LARP4, DDX12P, HJURP, RBM15, NCAPH, RAD18, TTC27, RAD54L, PPP6R3, TCERG1, HROB, ANAPC7, UTP20, MYBBP1A, POMK, ZNF852, RP11-475E11.9, SLC16A1, POLA1, GFM1, NUP205,
RNGTT, PSMD1, DDX27, SART3, RTEL1, PRKDC, POLR2D, RFC3, CDC6, ACAD9, GEMIN5, CHTF18, OTUD6B, SRSF2, RP11-474G23.1, NUP35, NSUN2, CCDC138, SRBD1, MYO19, RCC1, MAP4K3, BLM, DHX57, PRPF40A,
SUPT16H, KPNA2, DNAJC11, CTD-2139B15.1, DLGAP5, KNL1, HLTF, TTI1, DEPDC1B, CCDC137, ASPM, DBF4B, ANLN, INTS13, CDK8, CEP128, TGS1, NOP58, AHCTF1, POLR2B, NPM1, TFB2M, C5orf34, PPAN, NCAPG2,
NDUFAF7, RTTN, CLPB, THOC2, IQGAP3, PHOSPHO2, TRAIP, WDR75, HCG4P5, RBM19, ORC1, EXOC6B, EXOSC2, SPDL1, CLSPN, PRIM1, PUM3, UBE3C, DNAH14, WDR36, ALG8, H2BC13, AFG3L2, NOM1, MNAT1,
RPS6KB2, POLR1E, USP45, RINT1, THUMPD2, KIF18A, PITX3, DEPDC1, OR10AE3P, KNTC1, AC006486.9, PAICS, RNF216, SRSF1, PSMD12, RP11-109L13.5, LARS2, DDX20, INTS7, SLC39A9, PMS2P4, CEP295, INTS2, AC141586.5, CTB-60B18.22,
INTS8, RNF121, AC006538.4, UBE2T, URB1, BRCA2, UBR4, DLX2, U2SURP, SRSF10, THADA, FANCG, RP11-49P4.7, PMS2P1, SUZ12, ATXN7L2, ABCC11, ZNF112, RBM14-RBM4, DENR, SMARCAD1, MMP17, ADGRF3, LSG1, NOC3L,
MECR, HNRNPC, FASTKD1, RRP9, CCDC142, CALR3, GART, FBF1, RPE, FARP2, TAF13, TCHH, BUB1B, RRP7BP, MAP3K14, AC145212.1, IGF2BP3, GJB7, H4C16, DDX18, OR8B9P, ZCCHC7, RUVBL1, ZNF786, DDX10,
RP11-977G19.10, RIF1, XPO5, GAPDH, SEMA4D, AC005307.3, DCUN1D4, TBX20, TPX2, H2AC10P, NCAPD3, DDX11, NUCLEOLIN, UHRF1, MRPL19, RMND1, AJM1, C1QBP, ATAD2, PARPBP, KIF4B, BOLA2P1, RP11-77K12.1, GARIN5A, ASXL2,
PUS1, CPAP, SPMAP2L, AURKA, KCTD13, FAHD2A, FOXL2, WDR35, INCENP, ZNF594, TASOR2, CCT4, L3HYPDH, NCBP1, CDCA8, CHCHD3, RRP1B, USP39, DDX21, HNRNPA2B1, QSOX2, SLC25A13, POLR3F, IPO4, KLHL11
